Disease: Corneal Dystrophy, Fuchs Endothelial, 3
Species: Homo sapiens
Database: Rat Genome Database disease ontology annotations
Identifier: DOID:9008049
Synonyms: CORNEAL DYSTROPHY, FUCHS ENDOTHELIAL, LATE-ONSET; FCD2 LOCUS; FECD3
Parent terms: is a Fuchs' endothelial dystrophy
Evidence codes: EXP inferred from experiment; IAGP association of genotype and phenotype

Genes annotated directly (1):
- TCF4 (transcription factor 4): EXP from CTD; IAGP from ClinVar; IAGP from OMIM; 6 more
